Organism: Homo sapiens
Source: Harmonizome dataset CCLE Cell Line Gene Expression Profiles
Set type: cell line
Association: gene-cell line associations by differential expression of gene across cell lines
Measurement: gene expression by microarray

High expression (165):
TWIST2, MMP27, WNT5B, MMP3, SSTR1, FBLN5, TNFRSF11B, ADAM33, CTSK, DIRC3, TRPA1, MMP12, FST, SLC22A4, COL10A1, PCDHGA11, PSG1, RND3, AK5, MASP1, GSTM5, SGSH, EVA1B, CNTN3, RGMB,
PTGS1, GLRX, PSG2, SH2D5, VAMP4, SLC39A13, ASPN, KRTAP4-12, DSEL, MRGPRF, HTR7P1, GALNT15, CPXM2, EHD3, PLA2G15, FGF5, TBX5, MYPN, ZBTB45, DYNC1LI1, PDLIM2, FOXF2, MAGI2-AS3, INMT, ANO10,
RGCC, CHN1, ANGPT1, S1PR3, IGHV3-7, PSG4, GLT8D2, IGFBP5, VSTM4, AEBP1, FBLN1, VPS18, PID1, SEMA5A, SCFD2, SCN9A, KIFBP, CCBE1, PODN, TSPAN5, OXTR, PRRX2, TMEM47, THY1, ARSJ,
CTSC, IL3, SVEP1, SLC17A5, PDGFRB, HERC4, VCL, TNFSF12, CD248, ZYX, SLC20A1, RCN3, ENG, HEBP1, RAB3B, DAPK3, FHOD3, RECK, LPAR1, KCNU1, EPG5, SGIP1, TFE3, CHRM2, PAMR1,
COL6A1, PMM1, RRAGC, APH1B, FBN2, SCARF2, PCDH18, PLIN3, AZGP1P1, PSG5, ANKRD35, KRTAP1-1, CLMP, ZNF668, FOXF1, CCDC107, DCN, TMEM115, PLXNA3, TMTC1, ILK, GIT2, NIPAL3, COX7A1, LTBP2,
SMTN, TNFAIP6, WNT16, MGLL, RIC8A, WLS, CCDC89, KDELR3, MXRA8, TMEM204, GRIA3, TRNP1, PDE5A, EFEMP2, DYRK3, PIP5K1C, ANPEP, TPRG1L, XG, COLEC10, PEA15, RHBDF1, SMURF2, CSGALNACT2, XGY2,
MIER2, MMP10, CNST, VEGFC, CALHM5, TRPV2, ANKRD13A, MCOLN1, NIBAN2, NTAN1, REG1B, GAS6, TSLIG3A, TMEM119, LCE2B

Low expression (195):
LOC100505835, PRKAG3, UPK1A, PLVAP, CLDN9, HOGA1, IL2, ZNRF2, OR7A5, IL23A, CYTH1, NTRK2, SCGB3A2, LOC100130264, OOSP2, SGCG, KCNV2, LOC100272217, LOC100505658, SPDYE1, SH2B2, LRFN1, POU2F3, PDIK1L, PRUNE1,
NT5M, ST7-OT4, POU5F1P3, COL22A1, LOC100132356, ADCY10, NEUROG3, LOC283856, ALDH1L1, LOC100652972, KNDC1, HCRTR1, OIT3, C9orf57, NKAPP1, COX19, DAPL1, DKFZP586I1420, OR10A5, FCGR2B, GSDMC, MAPK8IP2, RBM33, CEP95, DSG1,
RBM38, GARIN2, PAEP, ITGAD, CLEC5A, KCNC1, CLDN18, CELA3B, MTCP1, DPY19L2P3, LOC100506388, TKFC, SLC17A3, MRPL21, SLC25A2, MIDEAS, PRMT8, MLXIP, SOFU1, EPB41, CLVS2, IL18RAP, LOC401176, CCDC142, LRRC74A,
ZBTB39, SLC4A3, HNRNPH1, SOX14, SERPINC1, TBX10, RNF44, ALLC, DPYS, AQP9, NDUFB4, LINC00479, CATSPERZ, ZNF835, FITM1, TAL2, SPRR2A, RPS6KA5, ZBED2, LOC100287896, OTOS, C21orf58, C10orf95, OTUD3, SIX3,
ENTREP1, LOC100294362, FAM47C, TYMSOS, DXO, PCDHGB6, SMO, NCCRP1, LOC100507316, DCP2, GALP, L3MBTL4, HAL, GRB7, KRTAP13-1, LOC100505664, USP37, LOC100506469, LOC100507424, RCC2, NME8, MRTFB, DNHD1, KRTAP7-1, ATP1A4,
MANEAL, LOC100507670, SPMIP3, LOC340107, MBTD1, CNOT6, SNCB, H3C3, CPO, ANKZF1, ATAD2B, ACY3, FLJ32955, OSCAR, PAPOLG, BCL2L11, ATP1B2, APCS, KDM3A, LOC643923, CIMIP1, MAS1L, EQTN, MAP3K1, LOC286370,
B3GALT5, WFDC6, ANGPT4, COX5B, SLC39A12, AFDN-DT, MB, RAB3IP, MSH4, RSPH6A, S1PR5, UBN2, LOC100505920, SS18L1, CIMIP2C, S100A14, ANAPC16, IQCB1, FANCD2OS, ACOT6, ASPA, SLITRK5, TRPM5, CFHR5, TTC32,
IL9, ATP13A5, GDF9, COA5, OR1F2P, LOC340074, TULP1, APOC1P1, GREB1, LMO1, MMP9, CCL17, CREBZF, FLG, KCNK3, IGSF22, ZNF652, RANBP3L, NXPH2, SPINK6

Set: HS840T
disease: papilloma (Cell Line Ontology, CLO_0004149)
